Organism: Rattus norvegicus
Source: Gene Ontology annotations
Aspect: biological process
Evidence codes: IBA biological aspect of ancestor; IDA direct assay; IEA electronic annotation; IMP mutant phenotype; ISO sequence orthology; ISS sequence or structural similarity; TAS traceable author statement

Genes annotated directly (22):
- Cartpt (CART prepropeptide): involved in, IDA PMID:27338624
- Cdc42 (cell division cycle 42): involved in, TAS PMID:15537656
- Fez2 (fasciculation and elongation protein zeta 2): involved in, TAS PMID:11451410
- Hap1 (huntingtin-associated protein 1): involved in, ISS; ISO
- Lgi3 (leucine-rich repeat LGI family, member 3): involved in, IBA; IEA; ISO
- Myo5a (myosin VA): involved in, IMP PMID:16030255; IMP PMID:16190983
- Nsf (N-ethylmaleimide sensitive factor, vesicle fusing ATPase): involved in, IMP PMID:11245593
- Prkca (protein kinase C, alpha): involved in, IEA
- Rab21 (RAB21, member RAS oncogene family): involved in, IEA; ISO
- Rab26 (RAB26, member RAS oncogene family): involved in, IDA PMID:10857477; IBA
- Rab27b (RAB27B, member RAS oncogene family): involved in, IDA PMID:15451418
- Rab3b (RAB3B, member RAS oncogene family): acts upstream of or within, ISO | involved in, TAS PMID:9245721
- Rab3d (RAB3D, member RAS oncogene family): acts upstream of or within, ISO | involved in, IEA
- Rala (RAS like proto-oncogene A): involved in, ISS; IBA; IEA; ISO
- Rims2: acts upstream of or within, ISO | involved in, ISS
- Septin5 (septin 5): involved in, ISS; IBA; ISO
- Snap23 (synaptosome associated protein 23): involved in, IMP PMID:11245593
- Stx1a (syntaxin 1A): involved in, IMP PMID:16030255
- Stx1b (syntaxin 1B): involved in, IMP PMID:11245593
- Stx4 (syntaxin 4): involved in, ISO
- Tpcn2 (two pore segment channel 2): involved in, IEA; ISO
- Vamp2 (vesicle-associated membrane protein 2): acts upstream of or within, ISO | involved in, IMP PMID:11245593; TAS PMID:15537656

Genes annotated directly: involved in, IBA (4):
Rab33b, Rab37, Septin4, Septin1

Genes annotated directly: acts upstream of or within, ISO (6):
Stxbp5l, Rapgef4, Rab3c, Rab3a, Pclo, Stxbp5

Further genes annotated to more specific terms (201):
Cacna1e, Ppfia2, Smpd3, Ncs1, ENSRNOG00000066432, P2rx2, Cacna1g, Syt4, Sphk2, Rims4, Foxf1, Slc4a8, Stxbp1, P2ry4, Unc13d, Ceacam1, Ms4a2, Gpx5, RT1-CE5, Gpr151, Syt8, P2rx1, Vamp7, Adra2a, Sv2b,
Ap1g1, Cdk5r2, Dvl1, Syk, AABR07013776.1, Itgam, Rab3gap1, Npy, Ptafr, Mc5r, Cacna1i, Rab2b, Vamp8, Klrc2, Git1, Vps18, Vsnl1, Il13, Fes, Arf1, Doc2a, Rims1, Lypd10l1, Calm1, Atp2a2,
Rab7a, Rac2, Syn1, Sv2c, Calm3, Kcnh1, Pdcd6ip, Cadps, Cbarp, Hgs, Tprg1l, Snapin, Itgb2, Syt6, Tcp11, Sdc4, Epb41l1, Myo5b, Hmox1, Rab5a, Exph5, Chmp2a, ENSRNOG00000070986, Cacna1b, Atp9a,
Fgb, Fcer1a, Tsg101, Rph3a, Cadps2, Fgg, Syt10, Gata2, Hyal3, Nlgn1, Gab2, Il13ra2, Nckap1l, Sdcbp, Bcr, Rab5al1, Htr1d, Fga, Atp13a2, Cspg5, Rufy4, Sycn, Lrrk2, Ube2m, Syt9,
Snf8, Clasp1, Vps4b, Zp3, Fgr, Braf, Syt2, Rab11b, Git2, Anxa1, P2ry1, Pram1, Prkcg, Pla2g6, Cacna1a, Rab27a, Cask, Baiap3, Syt11, Stxbp3, Gata1, Unc13b, F2rl1, Syt17, Prepl,
Trim9, Cdk5, Pld2, Glrx, Cd300a, Spi1, Rap1b, Abr, Lyn, Rab15, Ferry3, Snx4, Cd177, Syt3, Sytl4, Clasp2, Dnm1l, Syt15, Syt7, Prkn, Htr1b, Vps4a, Fbxo45, Syt12, Syt13,
ENSRNOG00000063623, Lamp1, Fmr1, Kcnb1, Npy1r, Cplx1, Doc2b, Pou5f1, Calm2, Ppp3ca, Rims3, Cacnb4, P2ry2, Stam, Prkcb, Cacna1h, Fbxl20, Sdc1, Il1rapl1, Adora2b, Pfn2, Dtnbp1, Fcer1g, Stxbp2, Mical1,
Rap1a, Crhr1, Rph3al, Wnt7a, Snca, Adora3, Gnai2, Lgals5, Tac1, Cd84, Syt5, Rest, Il4, Rabgef1, Rab9a, Snap29, Pla2g3, Cd160, Ccr2, Scamp5, Notch1, Il4r, P2rx7, Syt1, Pdpk1,
Sptbn2

GO term: regulation of exocytosis
Any process that modulates the frequency, rate or extent of exocytosis.
Identifier: GO:0017157
Parent terms: is a regulation of vesicle-mediated transport; is a regulation of secretion by cell
Regulates: regulates exocytosis
Child terms with annotated genes: negative regulation of exocytosis (41); positive regulation of exocytosis (108); regulation of exocytic insertion of neurotransmitter receptor to postsynaptic membrane (2); regulation of regulated secretory pathway (171); regulation of constitutive secretory pathway (2); regulation of exosomal secretion (18)
